# testis specific

Organism: Homo sapiens
Source: miEAA, isomiRdb Tissue specific mature

microRNAs (16):
- hsa-miR-202-3p
- hsa-miR-202-5p
- hsa-miR-371a-5p
- hsa-miR-373-3p
- hsa-miR-508-3p
- hsa-miR-509-3-5p
- hsa-miR-509-3p
- hsa-miR-509-5p
- hsa-miR-510-5p
- hsa-miR-513a-5p
- hsa-miR-513b-5p
- hsa-miR-513c-3p
- hsa-miR-513c-5p
- hsa-miR-514a-3p
- hsa-miR-514a-5p
- hsa-miR-514b-3p
